Organism: Xenopus laevis
Source: Alliance of Genome Resources disease annotations
Evidence codes: IEA electronic annotation

Associated genes (6):
- ifng.S (interferon gamma S homeolog): marker via orthology, IEA based on IFNG (Hsa)
- slc6a4l.L (solute carrier family 6 (neurotransmitter transporter), member 4 like L homeolog): marker via orthology, IEA based on SLC6A4 (Hsa)
- ifng.L (interferon gamma L homeolog): marker via orthology, IEA based on IFNG (Hsa)
- slc6a4.L (solute carrier family 6 (neurotransmitter transporter), member 4 L homeolog): marker via orthology, IEA based on SLC6A4 (Hsa)
- slc6a4.S (solute carrier family 6 (neurotransmitter transporter), member 4 S homeolog): marker via orthology, IEA based on SLC6A4 (Hsa)
- slc6a4l.S (solute carrier family 6 (neurotransmitter transporter), member 4 like S homeolog): marker via orthology, IEA based on SLC6A4 (Hsa)

Further genes annotated to more specific terms (29):
cat.2.L cat.2.S cat.3.L cat.3.S cat.L col1a1.L col1a1.S cxcl8a.L cxcl8a.S foxp3.L foxp3.S hmox1.L hmox1.S il10.L il10.S lta.L lta.S mbl2.L mmp2.S nfe2l2.L nfe2l2.S slc11a1.L sod1.L sod1.S tlr2.L
tlr2.S tlr9.L tnf.L tnf.S

Disease: leishmaniasis
A parasitic protozoa infectious disease that involves infection caused by protozoan parasite of the genus Leishmania, which is transmitted by the bite of sand fly (subfamily Phlebotominae).
Identifier: DOID:9065
Synonyms: leishmaniases
Parent terms: is a parasitic protozoa infectious disease; is a Euglenozoa Infections; is a Parasitic Skin Diseases
Child terms with annotated genes: cutaneous leishmaniasis (22); visceral leishmaniasis (14)
